Organism: Homo sapiens
Source: miEAA, NPInter mature

microRNAs (3):
hsa-miR-199b-5p, hsa-miR-375-3p, hsa-miR-431-5p

microRNA set: NONHSAG015894
